GO term: basic amino acid transmembrane export from vacuole
Species: Saccharomyces cerevisiae S288C
Database: Gene Ontology annotations
Description: The directed movement of basic amino acids out of the vacuole, across the vacuolar membrane.
Identifier: GO:0034488
Parent terms: is a amino acid transmembrane export from vacuole; is a vacuolar amino acid transmembrane transport; is a basic amino acid transmembrane transport
Aspect: biological process
Evidence codes: IBA biological aspect of ancestor; IEA electronic annotation; IMP mutant phenotype

Genes annotated directly (4):
- ILT1 (Ilt1p): involved in, IBA
- RTC2 (cationic amino acid transporter): involved in, IMP PMID:23169667; IBA; IEA
- YPQ2 (Ypq2p): involved in, IMP PMID:23169667; IBA
- YPQ1 (cationic amino acid transporter): involved in, IMP PMID:23169667; IBA; IEA
